Organism: Drosophila melanogaster
Source: FlyEnrichr library GO Biological Process 2018
Set type: genes annotated to a Gene Ontology biological process

Genes (18):
- baz (bazooka)
- oc (ocelliless)
- ninaE (neither inactivation nor afterpotential E)
- ninaG (ninaG)
- Nct (Nicastrin)
- Ire1 (Inositol-requiring enzyme-1)
- ben (bendless)
- peb (pebbled)
- sens (senseless)
- cnn (centrosomin)
- Ras85D (Ras oncogene at 85D)
- Lar (Leukocyte-antigen-related-like)
- Liprin-alpha (Liprin-alpha)
- Patj (patj)
- crb (crumbs)
- msn (misshapen)
- tau (tau)
- Bsg (Basigin)

Gene list: photoreceptor cell morphogenesis (GO:0008594)
